Organism: Homo sapiens
Source: Harmonizome dataset DisGeNET Gene-Disease Associations
Set type: disease
Association: gene-disease associations curated from genetic association studies
Measurement: genetic association by data aggregation from genome-wide association and other genetic association studies

Genes (24):
- GLB1 (galactosidase beta 1)
- NPTX1 (neuronal pentraxin 1)
- FBN1 (fibrillin 1)
- FCGRT (Fc gamma receptor and transporter)
- ARSA (arylsulfatase A)
- GJB2 (gap junction protein beta 2)
- HEXD (hexosaminidase D)
- GM2A (ganglioside GM2 activator)
- SOD1 (superoxide dismutase 1)
- LAMP1 (lysosome associated membrane protein 1)
- NEU3 (neuraminidase 3)
- HHEX (hematopoietically expressed homeobox)
- SEMA6A (semaphorin 6A)
- ASPA (aspartoacylase)
- CSF2 (colony stimulating factor 2)
- OGA (O-GlcNAcase)
- POU5F1 (POU class 5 homeobox 1)
- LAMC2 (laminin subunit gamma 2)
- GBA1 (glucosylceramidase beta 1)
- GRN (granulin precursor)
- UBR5 (ubiquitin protein ligase E3 component n-recognin 5)
- IGFALS (insulin like growth factor binding protein acid labile subunit)
- HEXA (hexosaminidase subunit alpha)
- HEXB (hexosaminidase subunit beta)

Gene list: Tay-Sachs Disease
OMIM mapping confirmed by DO. [SN]. (Human Disease Ontology, DOID_3320)
Link: https://www.disgenet.org/browser/0/1/0/C1848913
